SHC-mediated cascade:FGFR2
Rattus norvegicus, Reactome, Enrichment Map gene sets

Identifier: R-RNO-5654699.1
Note: members projected from human orthologs

Genes (23):
Fgf18, Fgf23, Shc1, Fgf16, Fgf20, Fgf9, Fgf7, Hras, Fgf10, Nras, Fgf3, Fgf17, Kras, Fgf6, Fgfr2, Fgf1, Fgf22, Fgf8, Grb2, Fgf2, Fgf4, Sos1, Fgf5
